Organism: Xenopus laevis
Source: Xenbase phenotype annotations

Genes whose perturbation gives this phenotype (8):
- ctnnb1.L (catenin beta 1 L homeolog): morpholino injection PMID:32924931
- ctnnb1.S (catenin beta 1 S homeolog): morpholino injection PMID:32924931
- pqbp1.L (polyglutamine binding protein 1 L homeolog): morpholino injection PMID:25209246; mRNA injection PMID:25209246
- pqbp1.S (polyglutamine binding protein 1 S homeolog): morpholino injection PMID:25209246
- usp8.L (ubiquitin specific peptidase 8 L homeolog): morpholino injection PMID:32924931
- usp8.S (ubiquitin specific peptidase 8 S homeolog): morpholino injection PMID:32924931
- wbp11.L (WW domain binding protein 11 L homeolog): morpholino injection PMID:25209246
- wbp11.S (WW domain binding protein 11 S homeolog): morpholino injection PMID:25209246

Phenotype: decreased size of the tail bud
An abnormal reduction in the size of the tail bud.
Identifier: XPO:0128115
Synonyms: abnormally small tail bud
